Signature: StemCell_Greco07_50genes_MSCsandESCs
Species: Homo sapiens
Database: GeneSigDB
Description: Table 3. Top-ranked genes targeted by OCT4 in human MSCs and human ESCs. Data represent the 50 highest-ranked genes with known functions that were enriched with anti-OCT4. Chromatin was analyzed by chromatin immunoprecipitation-DNA selection and ligation; n=3.
Tissue: Stem Cell
Study organism: Human
Source paper: PMID 17761754, Table31

Genes (44):
- AGXT2 (alanine--glyoxylate aminotransferase 2)
- ANKRD23 (ankyrin repeat domain 23)
- ANKRD7 (ankyrin repeat domain 7)
- BCL2L1 (BCL2 like 1)
- BTBD3 (BTB domain containing 3)
- CACNB2 (calcium voltage-gated channel auxiliary subunit beta 2)
- CCNE1 (cyclin E1)
- CDC25A (cell division cycle 25A)
- CDK4 (cyclin dependent kinase 4)
- CLPS (colipase)
- COX6C (cytochrome c oxidase subunit 6C)
- CREB1 (cAMP responsive element binding protein 1)
- CYP11B2 (cytochrome P450 family 11 subfamily B member 2)
- DNAH9 (dynein axonemal heavy chain 9)
- FGF23 (fibroblast growth factor 23)
- FHL1 (four and a half LIM domains 1)
- FLT1 (fms related receptor tyrosine kinase 1)
- FXYD7 (FXYD domain containing ion transport regulator 7)
- H2AC21 (H2A clustered histone 21)
- H3C10 (H3 clustered histone 10)
- HSF2BP (heat shock transcription factor 2 binding protein)
- IGFBPL1 (insulin like growth factor binding protein like 1)
- IGSF8 (immunoglobulin superfamily member 8)
- IL33R (interleukin 33 receptor)
- KLF2 (KLF transcription factor 2)
- MAGED2 (MAGE family member D2)
- MAP2K7 (mitogen-activated protein kinase kinase 7)
- MRPL37 (mitochondrial ribosomal protein L37)
- NOLC1 (nucleolar and coiled-body phosphoprotein 1)
- OR13C5 (olfactory receptor family 13 subfamily C member 5)
- PPP1R15A (protein phosphatase 1 regulatory subunit 15A)
- PSMB7 (proteasome 20S subunit beta 7)
- RAB21 (RAB21, member RAS oncogene family)
- RPLP1 (ribosomal protein lateral stalk subunit P1)
- RPS5 (ribosomal protein S5)
- SKP2 (S-phase kinase associated protein 2)
- SLC25A19 (solute carrier family 25 member 19)
- SLC2A10 (solute carrier family 2 member 10)
- SLC6A20 (solute carrier family 6 member 20)
- SRP14 (signal recognition particle 14)
- SSH2 (slingshot protein phosphatase 2)
- TMPRSS2 (transmembrane serine protease 2)
- ZNF277 (zinc finger protein 277)
- ZNF541 (zinc finger protein 541)
